# APTX

Organism: Homo sapiens
Source: Enrichr library Enrichr Submissions TF-Gene Coocurrence
Set type: genes that most often occur with a transcription factor in gene lists submitted by users
Resource: http://amp.pharm.mssm.edu/Enrichr

Genes (299):
JUN, WARS1, EGR1, KPNA2, CCND1, FEM1C, PSMA7, UPP1, P4HA1, SUB1, FDPS, ACLY, PRG2, CKS2, DST, TIMM10, FEN1, ASPM, RPF2, EIF2S1, PSMA1, RND3, HSPA8, CELSR1, MYC,
ALDOA, POPDC1, TMEM97, PIK3R1, RPS6, RHOB, DNAJA1, CCND2, FOXM1, RAD23B, AURKB, POLR1G, CIRBP, GSN, PKM, MORF4L2, EMG1, GPI, PIGU, MELK, SERPINB8, ECT2, VCP, ACTB, CCT5,
PKN1, ATF3, EIF4A2, MRPL18, CCT3, SGK3, NOL6, HNRNPR, NOP58, NPPC, CHEK1, HNRNPH1, MKI67, MRPL41, SET, MLF2, SLBP, DDX56, PXDN, PSMA5, ILF2, SOCS2, CDKN3, CD44, NOP16,
TUBB, DAP3, NOP2, EZH2, VRK1, LGALS1, MRPS7, TRA2B, CEMIP2, GBE1, MTHFD2, HMGCS1, CSTF3, PRC1, STIP1, KLF6, PALLD, AZIN1, EGLN3, ENC1, DDR2, RAD51, DPYSL2, GLRX3, FXR1,
CREM, FHL2, PRDX1, NPM1, XPO1, CDKN1A, PRNP, ARF4, CDC6, MCM10, BHLHE40, TNS3, NAPSA, BRCA1, VSIG2, MCM2, BCLAF1, NAP1L1, UBE2C, WDR74, DUSP1, MAPRE1, CCNA2, CHEK2, DKC1,
RFC4, FANCA, SYNCRIP, ANXA1, ENO1, PITRM1, PCNA, CSTB, RCC1, SRSF3, NME1, NAV2, UBE2T, SMC2, NOP56, AURKA, DUSP5, STOML2, RRP15, BLM, ANXA2, CSE1L, CALD1, UNG, RABGGTB,
SARS1, RPA1, PAICS, MAD2L1, RGS2, TIMM17A, SLC29A1, HSP90AB1, TXNIP, KLF4, CCNB1, SNRPB, HSP90AA1, COLEC11, S100A10, PDCD6, ACSL3, FDFT1, HNRNPC, SRSF7, EIF2S2, PARP1, MCM4, DDX5, APP,
XRCC5, LRIG1, RPS24, TINAGL1, YWHAZ, FGFR1, PTP4A3, RACGAP1, PGF, HMGA1, EEF1A1, KPNB1, HSPB1, PTP4A1, STAT1, LDHA, DHX15, RRM2, GNL3, B3GNT2, LMNA, HNRNPA2B1, RFC3, TMPO, DDX21,
ACTN1, ZMYND8, THBS1, MCM6, FOSL2, PDPK1, CPNE1, MCM7, ID1, HSPA4, TARS1, DHX8, HSPA5, DNAJB6, PTK2, BIRC5, LRPPRC, KHSRP, HDAC2, MRTFA, DUSP6, ODC1, DDIT3, FOS, CHD6,
DDIT4, MBNL1, RARS1, RBM39, HNRNPAB, RAN, ASPH, XRCC6, HSPA9, HMGB2, RNF4, POLE3, EIF2B3, VEGFA, TPX2, TOP2A, ATP1B1, MRPS12, ACTL6A, HNRNPU, ITM2C, SRCAP, PSAT1, RFC5, TRAF3,
TPM1, RUVBL1, HHAT, IDI1, SMIM29, RPA3, CDK1, MELTF, HOOK2, MRPL15, UBE2N, CTDSP2, AHI1, CISD2, POLR2D, GADD45A, ASNS, SLC2A1, EPRS1, SGK1, GTPBP4, GDF15, SOAT2, MCM3, HMGB1,
GAPDH, NIFK, ABCA1, DNPEP, DDOST, HSPH1, TFRC, PPIL1, GOT1, RAD51C, PRKCSH, CDC20, NCOA3, HOOK1, IVNS1ABP, JPT2, CTPS1, FLNB, ACO1, FSCN1, AK2, ELOC, POLR1B, PPIA
